PDE8B (Homo sapiens): relations recorded in curated interaction databases

PDE8B interacts with FOXO1 (BioGRID) [PMID 36964488]; PDE8A (BioGRID) [PMID 33961781]; SNX27 (BioGRID) [PMID 34315543]; UCHL1 (BioGRID) [PMID 32120844]; XPO1 (BioGRID) [PMID 26673895].